binding of sperm to zona pellucida
Sus scrofa, Gene Ontology annotations

The process in which the sperm binds to the zona pellucida glycoprotein layer of the egg. The process begins with the attachment of the sperm plasma membrane to the zona pellucida and includes attachment of the acrosome inner membrane to the zona pellucida after the acrosomal reaction takes place.

Identifier: GO:0007339
Parent terms: is a sperm-egg recognition
Aspect: biological process
Evidence codes: IBA biological aspect of ancestor; IDA direct assay; IEA electronic annotation; ISS sequence or structural similarity

Genes annotated directly (5):
- FETUB (fetuin B): involved in, IBA; IEA
- ZP2 (zona pellucida glycoprotein 2): involved in, IBA; ISS PMID:22472438
- ZAN (zonadhesin): acts upstream of or within, IDA PMID:7592795
- ZP3 (zona pellucida glycoprotein 3): involved in, IBA; IEA; ISS
- ZPBP (zona pellucida binding protein): involved in, IEA; IBA

Genes annotated directly: involved in, IBA (10):
ZP4 ADAM32 LOC110256875 ADAM18 F1RJL7 A0A5G2QTR7 LOC100049687 A0A287AE08 LY6K ADAM3A

Genes annotated directly: involved in, IEA (4):
- ALDOA (aldolase, fructose-bisphosphate A)
- FER1L5 (fer-1 like family member 5)
- SPA17 (sperm autoantigenic protein 17)
- ZPBP2 (zona pellucida binding protein 2)
